# abnormal brown adipose tissue physiology

Organism: Mus musculus
Source: Mouse Genome Informatics, Mammalian Phenotype annotations of single-gene genotypes

any functional anomaly in the thermogenic form of adipose tissue that is composed of brown adipocytes

Genes whose perturbation gives this phenotype (19):
- Acadvl (acyl-Coenzyme A dehydrogenase, very long chain): Acadvl<tm1Vje>/Acadvl<tm1Vje> PMID:16199475
- Acot11 (acyl-CoA thioesterase 11): Acot11<tm1Deco>/Acot11<tm1Deco> PMID:22427358
- Appl1 (adaptor protein, phosphotyrosine interaction, PH domain and leucine zipper containing 1): Appl1<Gt(RRS819)Byg>/Appl1<Gt(RRS819)Byg> PMID:24813896
- Ccdc7a (coiled-coil domain containing 7A): Ccdc7a<Tg(Prnp-Sirt1)10Imai>/? PMID:24011076
- Ccny (cyclin Y): Ccny<tm1.1Smoc>/Ccny<tm1.1Smoc> PMID:26161966
- Cd36 (CD36 molecule): Cd36<tm1Mfe>/Cd36<tm1Mfe> PMID:25596128
- Cebpb (CCAAT/enhancer binding protein beta): Cebpb<tm1Vpo>/Cebpb<tm1Vpo> PMID:15762841
- Fabp3 (fatty acid binding protein 3, muscle and heart): Fabp3<Gt(XE705)Byg>/Fabp3<Gt(XE705)Byg> PMID:21044951
- Ffar4 (free fatty acid receptor 4): Ffar4<tm1(KOMP)Vlcg>/Ffar4<tm1(KOMP)Vlcg> PMID:27853148
- Fgf21 (fibroblast growth factor 21): Fgf21<tm1Lex>/Fgf21<tm1Lex> PMID:27853148
- Gadd45g (growth arrest and DNA-damage-inducible 45 gamma): Gadd45g<tm1Flv>/Gadd45g<tm1Flv> PMID:25071184
- Kdm3a (lysine (K)-specific demethylase 3A): Kdm3a<tm1.1Yzha>/Kdm3a<tm1.1Yzha> PMID:19194461
- Letmd1 (LETM1 domain containing 1): Letmd1<em1Mbp>/Letmd1<em1Mbp> PMID:34910916
- Lipe (lipase E, hormone sensitive type): Lipe<tm1Rze>/Lipe<tm1Rze> PMID:11717312
- Lpin1 (lipin 1): Lpin1<fld>/Lpin1<fld> PMID:10884287
- Mcrip2 (MAPK regulated corepressor interacting protein 2): Mcrip2<em1Eno>/Mcrip2<em1Eno> PMID:34088848
- Plekhn1 (pleckstrin homology domain containing N1): Plekhn1<tm1.1Hkon>/Plekhn1<tm1.1Hkon> PMID:27616329
- Plin1 (perilipin 1): Plin1<tm1Asg>/Plin1<tm1Asg> PMID:17401109
- Ripk1 (receptor (TNFRSF)-interacting serine-threonine kinase 1): Ripk1<tm1.1Vmd>/Ripk1<tm1.1Vmd> PMID:24557836

Further genes annotated to more specific terms (11):
- Agpat2 (1-acylglycerol-3-phosphate O-acyltransferase 2)
- C2cd5 (C2 calcium-dependent domain containing 5)
- Ccdc92 (coiled-coil domain containing 92)
- G0s2 (G0/G1 switch gene 2)
- Hacd2 (3-hydroxyacyl-CoA dehydratase 2)
- Igf2bp2 (insulin-like growth factor 2 mRNA binding protein 2)
- Npffr2 (neuropeptide FF receptor 2)
- Oma1 (OMA1 zinc metallopeptidase)
- Prkg1 (protein kinase, cGMP-dependent, type I)
- Slc25a48 (solute carrier family 25, member 48)
- Taf7l (TATA-box binding protein associated factor 7 like)

Identifier: MP:0011698
Synonyms: abnormal BAT physiology
Parent terms: is a abnormal adipose tissue physiology
Child terms with annotated genes: abnormal brown adipose tissue thermogenesis (13); brown adipose tissue inflammation (1)
